LEMD2
Homo sapiens, Harmonizome dataset Pathway Commons Protein-Protein Interactions

LEM domain containing 2.  (NCBI Entrez Gene Database, 221496)

Link: http://www.ncbi.nlm.nih.gov/gene/221496
Set type: interacting protein
Association: protein-protein associations from low-throughput or high-throughput protein-protein interaction data
Measurement: association by data aggregation

Genes (20):
- HNRNPU (heterogeneous nuclear ribonucleoprotein U)
- S100A7 (S100 calcium binding protein A7)
- VRK1 (VRK serine/threonine kinase 1)
- PRKCA (protein kinase C alpha)
- ATP6AP2 (ATPase H+ transporting accessory protein 2)
- TUBA3E (tubulin alpha 3e)
- TUBA1A (tubulin alpha 1a)
- SH3KBP1 (SH3 domain containing kinase binding protein 1)
- NRF1 (nuclear respiratory factor 1)
- PGAM5 (PGAM family member 5, mitochondrial serine/threonine protein phosphatase)
- VRK2 (VRK serine/threonine kinase 2)
- ATP6AP1 (ATPase H+ transporting accessory protein 1)
- TUBA1C (tubulin alpha 1c)
- TUBA3C (tubulin alpha 3c)
- CALML5 (calmodulin like 5)
- SLC25A3 (solute carrier family 25 member 3)
- PRKCB (protein kinase C beta)
- UBC (ubiquitin C)
- NUCLEOLIN (nucleolin multifunctional protein)
- VMA21 (vacuolar ATPase assembly factor VMA21)
